Set: synaptic vesicle transport (GO:0048489)
Species: Caenorhabditis elegans
Database: WormEnrichr library GO Biological Process AutoRIF Predicted zscore
Set type: genes predicted for the term from their co-expression with genes already linked to it

Genes (200):
abts-3 acy-2 aex-3 amt-3 apt-9 arcp-1 arrd-6 bug-1 C03H5.6 C26D10.6 C29H12.6 cab-1 cah-2 cah-6 cal-4 camt-1 ccb-1 cdka-1 ceh-24 cest-19 cfi-1 cha-1 cho-1 ckr-2 clh-2
clip-1 cmk-1 cpna-5 daf-37 daf-5 dgk-1 dgk-3 dgk-5 DH11.5 dmsr-1 dmsr-8 dop-1 dop-2 dop-5 drn-1 dyn-1 eat-4 egl-10 egl-2 egl-21 egl-8 exp-2 F10E7.9 F19C6.3 F20D6.8
F21D12.3 F25E5.16 F28E10.1 F32B5.7 F54C9.7 F54E4.3 F54G2.1 flp-1 fmil-1 frm-3 frm-8 frpr-9 gar-1 gar-2 gbb-1 gbb-2 glb-24 glb-25 glc-3 glr-5 gpa-7 gpcp-1 H01G02.3 H10E21.5 H11E01.3
hif-1 ida-1 ilcr-1 inx-1 jip-1 jnk-1 jph-1 K05F1.6 kcnl-1 kcnl-3 kin-1 kvs-3 lad-2 lev-10 lgc-39 lgc-46 lgc-56 lgc-58 lge-1 lron-14 M03C11.1 madd-4 mapk-15 marc-5 max-1
mec-1 mfsd-6 mgl-3 mig-39 mpz-1 nca-2 ncx-4 nep-11 nep-21 nep-26 nhr-1 nlp-14 npr-16 npr-2 npr-3 npr-7 nrsn-1 nrx-1 nssp-70 olrn-1 pde-1 pde-3 pde-4 pdf-1 pdfr-1
pghm-1 pitp-1 plc-1 pll-1 plx-2 prhg-1 ptl-1 ptp-3 qui-1 rab-3 rbf-1 rga-6 rgs-6 rhgf-1 rimb-1 rpy-1 sad-1 sbt-1 seb-3 shl-1 sipa-1 slo-1 snt-3 snt-4 sol-1
srsy-2 ssr-2 sue-1 sul-2 syd-1 T12A7.2 T28D6.4 T28D6.5 tag-180 tax-6 tbc-16 tbc-8 tom-1 tpa-1 trk-1 trp-2 twk-17 twk-2 tyra-3 ubc-17 unc-1 unc-10 unc-103 unc-104 unc-13
unc-14 unc-16 unc-17 unc-18 unc-2 unc-25 unc-36 unc-41 unc-43 unc-58 unc-7 unc-73 unc-77 unc-79 unc-80 unc-9 VM106R.1 W05H12.1 Y54G2A.26 Y64G10A.7 Y73F8A.5 ZC581.9 zfh-2 ZK265.7 ZK287.1
